P00018 EGF receptor signaling pathway
Rattus norvegicus, miEAA, miRWalk Pathways mature

microRNAs (6):
- rno-miR-132-3p
- rno-miR-212-3p
- rno-miR-24-3p
- rno-miR-290
- rno-miR-335
- rno-miR-384-5p
